Organism: Aspergillus nidulans FGSC A4
Source: Gene Ontology annotations
Aspect: molecular function
Evidence codes: IBA biological aspect of ancestor

Genes annotated directly: enables, IBA (8):
ANIA_00774, ANIA_00942, ANIA_02666, ANIA_03700, ANIA_04336, ANIA_08109, ANIA_08552, xdhA

GO term: L-iditol 2-dehydrogenase (NAD+) activity
Catalysis of the reaction: L-iditol + NAD+ = L-sorbose + NADH + H+. Acts on a number of sugar alcohols, including (but not limited to) L-iditol, D-glucitol, D-xylitol, and D-galactitol.
Identifier: GO:0003939
Parent terms: is a alcohol dehydrogenase (NAD+) activity
